Organism: Homo sapiens
Source: Harmonizome dataset PFOCR Pathway Figure Associations 2023
Set type: pathway

Genes (11):
TAB2, BCR, CD40, RELA, RELB, TAB1, TRAF2, LTBR, BCL10, TRAF6, TRAF3

Gene list: PMC3131208__F4
NFKB signaling pathways (Pathway Figure Optical Character Recognition, )
Study: PMC3131208
Link: https://pfocr.wikipathways.org/figures/PMC3131208__F4.html
